mmu-miR-200c
Mus musculus, miRecords validated targets

Validated targets (1):
- Flt1 (FMS-like tyrosine kinase 1): PMID 21115742
